Organism: Homo sapiens
Source: miEAA, GO Annotations indirect mature

microRNAs (38):
- hsa-miR-4687-5p
- hsa-miR-129-2-3p
- hsa-miR-99a-5p
- hsa-miR-651-5p
- hsa-miR-203a-5p
- hsa-miR-30e-5p
- hsa-miR-4695-5p
- hsa-miR-151a-3p
- hsa-miR-30c-5p
- hsa-miR-4716-5p
- hsa-miR-299-5p
- hsa-miR-103b
- hsa-miR-6816-3p
- hsa-miR-324-3p
- hsa-miR-181a-5p
- hsa-miR-1229-3p
- hsa-miR-30d-5p
- hsa-miR-484
- hsa-miR-100-5p
- hsa-miR-93-3p
- hsa-miR-941
- hsa-miR-615-3p
- hsa-miR-129-1-3p
- hsa-miR-330-5p
- hsa-miR-3651
- hsa-miR-7976
- hsa-miR-34a-5p
- hsa-miR-197-3p
- hsa-miR-4266
- hsa-miR-26a-5p
- hsa-miR-155-5p
- hsa-miR-6779-3p
- hsa-miR-133a-3p
- hsa-miR-30b-5p
- hsa-miR-6843-3p
- hsa-miR-6848-3p
- hsa-miR-4779
- hsa-miR-30a-5p

microRNA set: SUMO activating enzyme complex (GO:0031510)
